Experiment (factor, cell type, genome): ELF1 GM12878 HG19
Species: Homo sapiens
Database: ChEA3, ENCODE ChIP-seq library
Content: genes bound by the factor in one ENCODE ChIP-seq experiment

Putative targets (1064):
BRMS1, USP8, TMEM18, RBM23, ALKBH3, MRPL22, NDUFB1, STX4, BBS10, CFAP58, PRIM2, TEKT4P2, EIF6, BBS5, MCRS1, ABCF3, ITGAV, WDR70, NDOR1, SUPT5H, MED9, TRAPPC2, RAB11B, MRPS27, GBF1,
GSPT2, MANBAL, VGF, EIF4A3, VPS53, TRIM14, MED8, ZNF605, MBTPS1, FTO, TMEM214, SASH3, CLN5, KLF12, UBE2V2, ZFP37, DDIT4, DHX8, DNAJC16, ATXN7L3B, SDR42E1, MRPS14, ORC3, SEMA6A, VPS37C,
SLC25A40, FSIP1, TRMT10C, TVP23B, DNAJC24, CSNK2A1, RBMX2, ANKEF1, TSLIG3A, MRPS12, SLC7A5P2, RNF20, UBE2A, PIP5KL1, MRPS21, ZFP62, GNPTG, FBXL18, CCDC150, ATG4A, ARAP2, ATP5MK, HNRNPR, AHI1-DT, CYB5B,
HSDL1, SCRN2, ZNF813, STOML2, DRG1, POMT2, UFSP2, HNRNPA1L2, CLCN7, ZNF35, GINS1, RBMX, YTHDF3, ZBTB43, RPL36A, CUL9, DUS4L, PLEKHG1, DOCK4, POM121, IFT56, ZNF283, TTC23L, ZPR1, COMT,
UTP23, SNX14, SETX, FBXO24, PIGG, SCAND3, PARK7, N4BP2L1, SLC30A6, RB1, SEC24C, EPSTI1, GGT7, VCPKMT, RPAP1, SEC24A, PCYT1A, TERF2, NFATC2IP, AMPD2, PFDN5, COMMD9, G2E3, BPNT1, PPM1K,
PYCR2, MAP3K14, YWHAB, FBXO10, PABIR1, ZNF225, HECA, FBXL5, TMC4, TGDS, YAE1, TMEM44, CMC1, SPIN3, GFUS, PRDM1, NAT9, FAM234A, CENPH, CHCHD3, CTNNBL1, NAA60, GET4, RSAD1, ZNF284,
DNTTIP2, OSBPL11, MAGOH, RPUSD1, ANAPC16, ZSCAN9, SRSF10, NOTCH2NLA, OXSM, ZNF764, MST1R, TAF1A, CCDC24, FAM86DP, DSCC1, PIGK, TBCCD1, SNRPB2, SART1, NDUFA9, SRRM3, POLE4, ATP5MF-PTCD1, NEU3, RIDA,
BNIP3L, CCDC62, PGBD1, COX10, PEX3, SUSD6, CTU2, ITGAL, GGCX, SETD6, COPG1, POLR2D, PDZD11, PET117, TLN1, CENPW, SURF4, ARSG, TTLL5, GLIPR1L2, ZNF837, ANAPC4, KIAA1586, SPRYD7, RAD51C,
POLR2B, NCF4, METTL15, GNB1, HDLBP, YME1L1, TRIAP1, UBOX5, GLYCTK, TRAPPC3, ANKRD54, MED11, KLHL17, RPL39L, MAPKAPK3, HINFP, HMGCS1, RPS6, WAS, DNAAF1, SMARCA4, TCTN1, EAF2, TRPT1, RIPK2,
ARL15, ARHGEF18, ZMAT5, KIAA1143, MRM3, CDC73, HMOX1, DNAJC18, TIPIN, NTHL1, DHDDS, WDR19, PIAS2, SGF29, MARCHF8, MED6, SDF2, UBE2Q1, EIF3H, CPEB3, ZNF677, CNOT10, MYO18A, NDUFB9, MRPL39,
NOP10, POLR2J, R3HDM4, TTC21B, IPO13, TRAPPC11, TYW1B, SF3B2, RNF115, RALA, MED28, TMEM25, NIF3L1, GFER, ZNF451, CWC25, POLR2J3, ZNF304, FGF14-IT1, RPL23AP7, NUF2, MKRN2, SEC24B, TRAK2, YJU2,
PTGR2, ZCCHC9, GZMM, ADAM22, IBTK, UCK1, ZNF229, ZNF484, PLCL1, RAB24, ANKRD49, TDG, TMEM35B, ZER1, DUS1L, BCAS2, MCM2, CCDC82, CXCR3, SNAPIN, ERCC4, ZNF561, FANCD2, CDC42SE1, NDUFS6,
TAB1, CTNS, SMYD2, ZNF287, TXNDC9, C1RL, FRA10AC1, MRPL30, SAXO6, CD19, BET1, ZNF846, RPL26L1, COMMD1, TATDN3, HLA-DQA1, HLA-DRB5, MRPL24, PAICS, MBD4, ESPL1, MRPL15, RABL2B, UTP18, ZNF586,
TM9SF2, AFG3L1P, RAB40C, NDUFV3, PRMT2, METTL3, OMA1, MRM2, GATC, FOXRED2, TSLIG3C, PICK1, FBXW9, SEPTIN7P9, NEIL3, METTL2A, TMEM14A, MTRF1, RPL37A, PACRGL, WDR35, RNPC3, PLBD2, RABEPK, POFUT3,
COX4I1, NOP53, BRF2, CCDC138, CCT4, PPP2CB, DPY19L3, CTR9, HNRNPUL1, MMS22L, STK11IP, POM121C, AVPI1, SRFBP1, TTC1, ZNF175, PPCDC, USPL1, RIT1, DHRS11, DDX47, ARMC1, YWHAE, CARD9, PSMD2,
GUSBP4, ZNF136, COQ5, AGAP2, TINF2, UBR1, GLTP, ZBED11, H2AZ2, CDK4, ZNF552, DPH1, SIL1, GFOD2, KPNA2, ACBD5, SENP2, NOSIP, SEC14L1, GPR63, RSRC2, ASTE1, TIFA, TUBA8, MICOS10,
DESI2, RIC3, EXOC7, M6PR, TSEN2, H4C5, CENPC, AGO4, EXOSC1, BTBD10, SLC35E2B, KRR1, LLPH, OAZ1, GNL3, NHLRC2, ICMT, EXD3, LUC7L3, NEDD1, MNS1, GON4L, AFF4, PPARD, ZNF45,
SRBD1, NXT1, ZNF41, WFDC3, COX20, ZSCAN16, FKBPL, GLI4, HOXA1, ASB6, KIF14, PBRM1, CEP192, WDR33, AKTIP, AKAP17A, TXNDC12, NMUR1, PIGL, ATP5MF, NPHP1, FAM149B1, HILPDA, GLRX3, UBA1,
CDKL3, PHIP, FBXO34, RABGAP1, POGZ, RPUSD4, IARS1, STEAP1, CYC1, ST6GAL1, ATE1, ATG4B, PCCB, BOLA3, HSD17B11, POLR1E, HIF1AN, SLC38A7, SEPTIN11, GTSF1, HS1BP3, NRM, IL21R, MRPL58, SMARCC2,
CIRSR, G6PC3, ARFGAP1, FAHD2A, HIGD2B, ZKSCAN7, AHI1, ZNF740, CREBL2, PRKN, ANKRD27, ATG14, ZNF671, HADHB, NSUN6, NME1-NME2, BCKDHB, ZNF660, MIR3928, LCMT1, PNPO, ZNF829, FPGT, ESCO2, KDM4A,
DHX57, L3MBTL2, TONSL, UBB, VAMP2, SKIC8, RPS3, SNX9, RPS3A, CHCHD1, TEX22, SNX20, FOSL1, MIR1538, NDUFB10, ORMDL2, ANXA4, EBLN3P, SKA3, XRRA1, PDK1, APPL1, SLC25A16, ATRIP, STAT5B,
PLAGL2, PTRH2, WDR77, ZRSR2, ZNF321P, ELMO2, ZPBP, TOR1A, STRAP, SMURF1, TGS1, CISH, ACTN4, DMAC2, STK16, ITSN2, ZNF773, RAD18, ZFAND2B, GFI1, SEC22B, TAOK3, DHRS1, ZNF830, PNPT1,
NELFB, EEF2KMT, SMAD4, NLN, CCDC122, TIMP1, SCO1, CCNE1, LRRC40, NUP214, SF3A1, SYNJ1, RRP7BP, SKIC3, C1QBP, MCMBP, FUCA1, SNRNP27, CNP, DAPP1, CCDC77, RECQL5, FASTKD4, TRNAU1AP, NUP85,
ZDHHC21, PSMB6, ZNF629, RETSAT, ITFG1, PRUNE1, NPM3, SPCS2, PGAM5, ABHD10, SLC26A2, THSD1P1, TAF13, NDUFB3, SMARCD1, GNAI3, SAT1, PTPN23, SPRYD4, FPGT-TNNI3K, KBTBD8, METTL5, NUDT9, POU2AF1, TULP3,
PLEKHM3, VTI1A, NSUN3, ARFGAP2, RRP1B, NDUFAB1, MMACHC, PIN1, RCSD1, SPATA24, CTDSP1, HACL1, WASHC2C, NECAP1, SNAPC3, ALG6, ZNF334, MYO9A, ACOX1, NDUFB6, EPN1, NOD1, ZNF419, PJA2, RABGGTB,
ZNF230, NOP58, NIPBL, CCT6B, KDM3A, TBC1D15, HAX1, TRAIP, XRCC1, ZNF266, SCRN3, SEC22A, CPEB2, EXOSC4, ZG16B, IDH3B, SPAG16, ALKBH2, ZNF585A, RRN3, ALDOA, MEAF6, FRMD8, FIBP, SF3B1,
GIN1, VMP1, CSTF3, AIMP2, FBXO42, UTP14A, PIK3CA, DHODH, TATDN1, BARD1, RPS15A, MED1, SIKE1, CCDC191, GUSBP1, ARHGAP31, ADPRS, GPALPP1, CD47, SDHC, PMPCB, ALG5, UBE4B, MYSM1, SPTY2D1,
GLOD4, RALGPS1, APBA3, ACP2, RABEP1, MTFR2, CGGBP1, POU2F2, IMPACT, CDK5RAP3, RBM4B, MTERF1, ADAT3, ATPAF2, TMEM126A, GINS4, MRPL32, GEN1, ATN1, SYNJ2BP, JAK3, LDAF1, FKBP15, PHF6, PRMT9,
CTH, POLR3GL, ZNF770, MTRF1L, NXF1, ZDBF2, ZNF839, ZNF416, ZNF875, DHDH, ZNF559-ZNF177, SASS6, CAT, AMDHD2, SRPRA, AHCYL1, ZNF619, MAGOHB, MTF2, DENND1C, AREL1, ANAPC10, ZNF726, TRIP4, TMEM203,
EFCAB7, NAMPT, TRUB1, ZDHHC6, INTS1, ZBTB26, PRMT5, ZNF155, USP2, MCOLN1, MAGEH1, DIDO1, PTS, USP39, MACC1, DDOST, ZDHHC17, PAFAH2, PRPF3, CCDC159, TRAPPC4, ATF7IP2, TUFM, CCT8, NUDT13,
PRR14, ZFAND6, BBS4, HNRNPH2, EPHA3, PCMTD1, EDC3, ZNF780B, DDX12P, TRIM68, NDUFV2, SYNJ2BP-COX16, YIPF3, ATP5F1E, HNRNPM, RPP14, UBE2V1, DPH2, NOB1, ABCB7, UNC93B1, SNRPF, KLHL5, PILRB, SAR1B,
CALML4, MPHOSPH6, GSTZ1, LRRIQ3, ZNF566, UTP6, CDC123, NOCT, ZNF461, ZNF286A, COX7A2L, RNF167, METAP1D, PGBD2, VTA1, FAM111A, GNPDA1, UNC50, ZNF501, EFCAB6, GSTM4, XTBD1, UBXN8, ZNF271P, CCDC88A,
H6PD, EPM2AIP1, ERMAP, EMC8, YIF1B, MRPS11, PPP1R15A, BYSL, CC2D1A, GUF1, SUV39H1, SETDB1, TUBA1C, INTS5, BIN2, MED21, TBC1D7, ANKS1A, ZNF568, MYO1D, EPG5, ATP6V0D1, ZSCAN20, URM1, FAM43A,
DLST, TMX3, WDR17, MARS1, RFX2, RPL36A-HNRNPH2, MRPL37, BRWD1, NUFIP1, COG8, ATP6V1C1, URB2, EIF3I, DDX19A, POLR2F, KAT2B, COA4, PSMB7, RAD50, E2F5, PRKAB1, DDX59, ATF7IP, NR6A1, CDC42SE2,
MNX1, DHX34, NSL1, FLAD1, ZNF426, SYP, SCD, ZNF621, ITGB7, NR1H2, RALBP1, DIAPH2, ZNF526, SPA17, PEX11A, ALG10B, CEP83, RPL41, GRPEL2, STX18, STAG3L4, NR4A2, ZNF221, NOC3L, TTK,
RPS6KC1, ORC2, ABCB8, BCL2L13, SEC61G, TTC4, CCDC7, SP100, CALR3, TPRA1, COX17, DROSHA, PPIB, RNASEH1, CD79B, ITPKC, GALNT12, NGLY1, AKR1A1, CHCHD2, EIF3K, SMPD1, TMED8, BUD13, CDK5RAP2,
ZNF890P, STOML1, MIR4707, HTT-AS, TRIM25, FAM76A, BAG4, MEAK7, LHFPL5, TRIM62, COA5, GCAT, ELOC, SINHCAF, SNHG20, MRPL33, CCDC152, ZNF574, EFCAB11, PLEKHM1P1, CSTF2T, KHDRBS2, GAPVD1, MRPS7, MTERF4,
CDKN1B, CRB3, FASTKD5, TFIP11, NUP210, ACAD11, GPS2, RPF2, MMUT, ZNF222, PPP1R12B, THADA, GNGT2, NUP50, DZANK1, CYCS, TBCE, B4GALT7, DUSP23, RPS14, IL12RB1, CNTROB, BIRC5, EXO5, NOC4L,
MSMO1, BBS1, DPH7, PMVK, AGL, TBL3, ZNF792, PSMD10, EXOSC6, SKAP1, RARS2, EEF1A2, SERTAD2, HSD17B12, NUP133, PSME1, OXR1, UROD, SNX18, NCAPH2, CENPK, SNF8, SURF1, UBR4, SRSF11,
AP2A2, GORAB, CCNG1, ZNF397, PATL1, FBXL9P, CEBPZ, PDE4A, HOMEZ, SMARCC1, DUSP18, TIMMDC1, ORC5, DERL3, ZNF449, COA3, RRAGA, NUDT22, SAV1, DCDC1, WASHC2EP, METTL14, IL4R, POC1A, BAIAP2L1,
ATP6V1G1, SLC19A1, PGS1, ZNF143, SNX5, MRPL47, UBA52, REXO4, DYNC2H1, CCDC136, APBB3, ZFAT, LEMD3, AGPS, ATP10D, RAD51, EXD2, PIH1D1, PIGH, PSMD13, PPP1R13B, CD274, GADD45GIP1, ZNF256, ZNF468,
INTS10, NME1, BUB1B, TMCO4, VPS26C, CHD2, SLC39A11, PROSER1, DCAF17, TRIM61, DCP1A, UPF3A, FCHSD1, ENDOD1, ZBED5, ACTR6, PRPF6, ABCF2, FAM86EP, PLA2G6, COQ10B, MCM8, NOL8, PWP1, SELPLG,
ATR, ZNF519, ZNF223, EDC4, MED23, LTV1, SELENOW, PPM1F, KLHL32, SLC1A1, CSTF1, SIRAL1, PDIA3, SLC33A2
